# acrofrontofacionasal dysostosis 3

Organism: Rattus norvegicus
Source: Alliance of Genome Resources disease annotations
Evidence codes: IEA electronic annotation

An acrofrontofacionasal dysostosis that is characterized by multiple congenital anomalies and severely impaired psychomotor development and that has material basis in mutation in the NBAS gene on chromosome 2p24.

Associated genes (1):
- Nbas (NBAS subunit of NRZ tethering complex): implicated via orthology, IEA based on NBAS (Hsa)

Identifier: DOID:0051104
Synonyms: AFFND3
Parent terms: is a acrofrontofacionasal dysostosis
